Phenotype: filtration diaphragm
Species: Drosophila melanogaster
Database: FlyBase phenotype annotations (phenotypic class, or the anatomical structure affected)

Genes whose perturbation gives this phenotype (2):
- kirre (kin of irre): kirre<sps-1> PMID:24335255
- Src64B (Src oncogene at 64B): Src64B<ko> PMID:24335255
